histone mRNA catabolic process
Gallus gallus, Gene Ontology annotations

The chemical reactions and pathways resulting in the breakdown of histone messenger RNA (mRNA).

Identifier: GO:0071044
Parent terms: is a nuclear-transcribed mRNA catabolic process; is a histone mRNA metabolic process
Child terms with annotated genes: nuclear histone mRNA catabolic process (1)
Aspect: biological process
Evidence codes: IBA biological aspect of ancestor; IEA electronic annotation

Genes annotated directly (1):
- EXOSC10 (exosome component 10): involved in, IBA; IEA

Genes annotated directly: involved in, IEA (6):
ATM, DCP2, MTPAP, PAPD4, UPF1, XRN1

Further genes annotated to more specific terms (1):
SSB
